Organism: Homo sapiens
Source: GeneSigDB
Tissue: Breast
Study organism: Human
Platform: Custom cDNA Array
Source paper: PMID 12917485, Table81

Genes (521):
A2M, ABCB1, ABCD3, ABL1, ACSL1, ACSL3, ACTB, ACY1, ADA, ADAM9, ADH1B, ADIRF, ADRB2, ADSS2, AEBP1, AK2, ALCAM, ALDH1A3, ALDH3B2, ALDH7A1, ANXA1, AOC3, AQP3, ARF3, ARG2,
ARHGDIB, ARL6IP5, ARPC1B, ASAH1, ASF1A, ATF3, ATF4, ATMIN, AURKA, AUTS2, B2M, BANP, BAP1, BCKDHA, BCL2, BDNF, BEX3, BHLHE40, BLVRA, BNIP3L, BPIFA1, BRF1, BST2, BTF3, BTG1,
BTG2, BUB1, BUB3, C4A, CAV1, CAV2, CBLN1, CBX5, CCL18, CCL20, CCL4L2, CCNB1, CCND2, CCNG2, CD1D, CD34, CD36, CD3D, CD44, CD46, CD48, CD53, CD69, CD74, CD83,
CD8A, CD9, CDC37, CDC7, CDK1, CDK2AP1, CDK5, CDK7, CDKN1B, CDKN2A, CDV3, CEACAM5, CEACAM6, CHI3L2, CLIP3, CLK1, COL3A1, COL6A3, COQ6, CP, CRAT, CRIM1, CRYBG1, CSF2, CSK,
CSTA, CTSB, CTSC, CTSO, CX3CR1, CXADR, CXCL10, CXCL14, CXCL8, CXCL9, CXCR2, CXCR4, CYBB, CYP11A1, CYP27A1, DCLK1, DCT, DCTN1, DDR1, DEFA1B, DEK, DLG5, DLGAP5, DLL1, DNAAF1,
DPP6, DSP, DST, DUSP1, DUSP14, DUSP5, EDNRA, EEF1A1, EEF1G, EFNA1, EFR3A, EGFR, EIF3CL, ELAC1, ENDOU, ENG, EPB41L2, EPHB3, EPHB4, EPO, ERBB2, ERCC8, ERI3, ESR1, ETFA,
EXOSC10, EXT1, FABP7, FAM13A, FAP, FASN, FASTK, FBP2, FCGR3A, FCGRT, FGF2, FGF9, FGFR1, FGG, FHL1, FLNB, FN1, FOS, FOSB, FOXC1, FRY, FRZB, FTL, FURIN, GAA,
GABBR1, GABRP, GAPDH, GAS1, GATA3, GATM, GBP1, GBP2, GDF15, GFI1, GGH, GJB2, GLA, GLRX, GPNMB, GRB14, GRIA2, GSTM3, GTF2H2, GZMA, H2BC21, HACD3, HAL, HDAC1, HDAC2,
HDAC3, HGF, HINT1, HK1, HLA-A, HLA-C, HLA-DMA, HLA-DOA, HLA-DPA1, HLA-DPB1, HLA-DQA1, HLA-DQB1, HLA-DRA, HLA-DRB1, HLA-DRB5, HLA-E, HMGB2, HMGCS2, HOXB5, HPN, HSD17B4, HSPA1B, HSPB8, HSPH1, ID1,
IDH2, IFI16, IFI27, IFI6, IFIT1, IFIT2, IFITM1, IFITM2, IFNAR2, IGFBP1, IGFBP3, IGFBP5, IGHG3, IGLL1, IL23A, IL6R, IL6ST, ILK, IMPDH1, INHBB, INPP5D, INPP5K, IRS1, ISG15, ISL1,
ITGA6, ITGB5, ITGB6, ITGBL1, ITM2A, ITM2B, JUN, JUNB, JUND, KAT6A, KCNK1, KDELR2, KIF23, KIT, KLF4, KRT19, KRT5, KRT6B, KRT7, KRT8, LAP3, LBP, LCP1, LDHA, LETM1,
LGALS3, LMNB1, LONRF1, LOX, LPIN1, LPL, LRBA, LRP2, LTBP2, LTF, LUM, LYPLA1, LYZ, MAD2L1, MADCAM1, MAL, MAOA, MAOB, MAPK10, MAPK12, MATN2, MED13L, MELK, METTL18, MFAP5,
MFGE8, MGP, MGST1, MGST2, MIF, MME, MMP1, MMP11, MMP2, MMP7, MMP9, MPC2, MSN, MT1G, MT1H, MT1X, MT2A, MTHFD1, MTHFD2, MTSS1, MTURN, MUC1, MX1, MXI1, MXRA5,
MYB, MYBL2, MYO6, MYOF, NAMPT, NBL1, NCF1, NDP, NEB, NEK1, NET1, NFATC3, NFIB, NHERF1, NKG7, NLRP2, NPY1R, NQO1, NR2F1, NR4A1, NT5E, NUCKS1, OAS1, OAS2, OAT,
ODC1, OLFML2B, PAM, PBX3, PCBP2, PCNA, PDCD4, PDE4B, PDGFRA, PDIA3, PEG10, PELO, PFKP, PI4KA, PIK3R1, PIK3R3, PLA2R1, PLAAT3, PLAU, PLAUR, PLEK, PLIN3, PLK2, PLOD2, PLSCR1,
PMAIP1, PMP22, PNRC1, POR, POSTN, PPA1, PPIF, PPP1CB, PPP1R7, PPP3CA, PRAME, PRDX3, PRKACB, PRKAR1A, PRKAR2B, PRKDC, PRNP, PROM1, PROS1, PSAP, PSEN1, PSEN2, PSIP1, PSMB6, PTK7,
PTN, PTP4A2, PTPRA, PTPRC, PTPRK, QSOX1, RAB2A, RAB31, RAB6A, RAB7A, RABEP1, RAD21, RALB, RARG, RB1CC1, RBM42, RCAN1, RET, RGS1, RGS16, RHOB, RHOXF2B, RNF103, RPA3, RPL12,
RPLP0, RPS29, RPS5, RPS6KA3, RPSA, RUNX1, S100P, S1PR1, SC5D, SCARA3, SDC1, SDC2, SDC4, SDCBP, SEC61G, SEMA3C, SERPIND1, SERPINE2, SFRP1, SFRP4, SGK1, SH3YL1, SHROOM3, SIAH2, SLC22A23,
SLC25A5, SLC2A1, SLC2A3, SLC39A6, SLC6A8, SOD2, SORL1, SPARC, SPI1, SPRY4, SPTSSA, SRARP, SRGN, SRP72, SRP9, ST6GALNAC2, STARD10, STAT3, STEAP1, STRBP, SUB1, TADA1, TFAP2A, TFAP2C, TFF3,
TFPI2, TGFBR2, THBS1, THBS2, THNSL1, TIA1, TIMP1, TIMP3, TLR3, TM4SF1, TM4SF18, TMSB4X, TNFSF10, TNFSF4, TOP1, TOP2A, TPD52, TPT1, TRAF3, TRAPPC11, TRDMT1, TRIM26, TSC22D1, TSG101, TSPAN7,
TTYH3, TUSC3, TYR, TYRP1, UBE2L6, UBQLN2, UCHL1, UTRN, VCAM1, WARS1, WFDC2, WSB1, WWP1, XBP1, YWHAZ, ZBTB18, ZFP36, ZFP36L2, ZMYND11, ZNF24, ZNF652

Signature: Breast_Sotiriou03_706genes
Table 8. 706-probe elements  suggesting a signature for a high proliferation rate Emptywell = Sequence Verification Uknown
